GOBP_CELL_PROLIFERATION_IN_BONE_MARROW
Homo sapiens, MSigDB 2026.2.Hs, GO biological process

cell proliferation in bone marrow

Exact source: GO:0071838

Members (8):
ACE, FGFR2, HMGA2, LEF1, MIR10A, MIR27B, SETD4, SHC1
